# positive regulation of mitotic chromosome condensation

Organism: Candida parapsilosis CDC317
Source: Gene Ontology annotations
Aspect: biological process
Evidence codes: IEA electronic annotation

Any process that activates or increases the frequency, rate or extent of mitotic chromosome condensation.

Genes annotated directly (2):
- CDC28 (cyclin-dependent serine/threonine-protein kinase): acts upstream of or within, IEA
- IPL1 (aurora kinase): acts upstream of or within, IEA

Identifier: GO:1903380
Synonyms: up regulation of mitotic chromosome condensation; up-regulation of mitotic chromosome condensation; upregulation of mitotic chromosome condensation
Parent terms: is a positive regulation of cell cycle process; is a regulation of mitotic chromosome condensation; is a positive regulation of chromosome condensation
Regulates: positively regulates mitotic chromosome condensation
